# mitotic DNA damage checkpoint signaling

Organism: Nakaseomyces glabratus CBS 138
Source: Gene Ontology annotations
Aspect: biological process
Evidence codes: IEA electronic annotation

A signal transduction process involved in mitotic DNA damage checkpoint.

Genes annotated directly (3):
- CAGL0C00473g: acts upstream of or within, IEA
- CAGL0I09504g: acts upstream of or within, IEA
- CAGL0K11440g: acts upstream of or within, IEA

Further genes annotated to more specific terms (11):
- BMH1(B)
- CAGL0A03256g
- CAGL0D01826g
- CAGL0H07535g
- CAGL0J07216g
- CAGL0K01815g
- CAGL0M11220g
- CAGL0M11550g
- GCN2 (serine/threonine-protein kinase GCN2)
- RAD50 (MRX complex DNA-binding subunit)
- RAD53 (serine/threonine/tyrosine protein kinase RAD53)

Identifier: GO:0044773
Synonyms: intracellular signaling cascade involved in mitotic DNA damage checkpoint; mitotic DNA damage checkpoint; signal transduction involved in mitotic DNA damage checkpoint
Parent terms: is a DNA damage checkpoint signaling; is a mitotic DNA integrity checkpoint signaling
Child terms with annotated genes: mitotic G2 DNA damage checkpoint signaling (5); mitotic G1 DNA damage checkpoint signaling (2); mitotic intra-S DNA damage checkpoint signaling (9)
